Organism: Homo sapiens
Source: Enrichr library Rummagene signatures
Set type: gene sets mined from supplementary tables of open-access papers
Resource: https://rummagene.com/

Labelled up (143):
- ACSM5 (acyl-CoA synthetase medium chain family member 5)
- ADAM8 (ADAM metallopeptidase domain 8)
- ADORA3 (adenosine A3 receptor)
- ANKRD44 (ankyrin repeat domain 44)
- APOC1 (apolipoprotein C1)
- ARHGAP11A (Rho GTPase activating protein 11A)
- ARHGAP22 (Rho GTPase activating protein 22)
- ATG16L2 (autophagy related 16 like 2)
- BAMBI (BMP and activin membrane bound inhibitor)
- BCO2 (beta-carotene oxygenase 2)
- BRD7 (bromodomain containing 7)
- C1QTNF5 (C1q and TNF related 5)
- C1QTNF6 (C1q and TNF related 6)
- CCDC15 (coiled-coil domain containing 15)
- CD244 (CD244 molecule)
- CHN2 (chimerin 2)
- CLEC3B (C-type lectin domain family 3 member B)
- CLSPN (claspin)
- COL5A1 (collagen type V alpha 1 chain)
- COTL1 (coactosin like F-actin binding protein 1)
- CPZ (carboxypeptidase Z)
- CRHR1 (corticotropin releasing hormone receptor 1)
- CRYBG2 (crystallin beta-gamma domain containing 2)
- CRYGN (crystallin gamma N)
- CSDC2 (cold shock domain containing C2)
- DHRS2 (dehydrogenase/reductase 2)
- EFHD1 (EF-hand domain family member D1)
- ENTPD1 (ectonucleoside triphosphate diphosphohydrolase 1)
- EPOR (erythropoietin receptor)
- FGF7 (fibroblast growth factor 7)
- FOLR1 (folate receptor alpha)
- FOLR2 (folate receptor beta)
- FOLR3 (folate receptor gamma)
- FOSB (FosB proto-oncogene, AP-1 transcription factor subunit)
- GAS1 (growth arrest specific 1)
- GBGT1 (globoside alpha-1,3-N-acetylgalactosaminyltransferase 1 (FORS blood group))
- GIPC3 (GIPC PDZ domain containing family member 3)
- GNG4 (G protein subunit gamma 4)
- GPNMB (glycoprotein nmb)
- GRK1 (G protein-coupled receptor kinase 1)
- GZMB (granzyme B)
- GZMH (granzyme H)
- H3C13 (H3 clustered histone 13)
- H3C14 (H3 clustered histone 14)
- H3C15 (H3 clustered histone 15)
- HCST (hematopoietic cell signal transducer)
- HOPX (HOP homeobox)
- HSPB2 (heat shock protein family B (small) member 2)
- IGFBP6 (insulin like growth factor binding protein 6)
- IKZF1 (IKAROS family zinc finger 1)
- INHBA (inhibin subunit beta A)
- INHBE (inhibin subunit beta E)
- IPCEF1 (interaction protein for cytohesin exchange factors 1)
- JPH2 (junctophilin 2)
- KALRN (kalirin RhoGEF kinase)
- KLRB1 (killer cell lectin like receptor B1)
- KMT5C (lysine methyltransferase 5C)
- KNL1 (kinetochore scaffold 1)
- KRT33A (keratin 33A)
- KRT71 (keratin 71)
- LINC02210-CRHR1 (LINC02210-CRHR1 readthrough)
- LMOD1 (leiomodin 1)
- LRRC72 (leucine rich repeat containing 72)
- LRRIQ3 (leucine rich repeats and IQ motif containing 3)
- LSP1 (lymphocyte specific protein 1)
- MAMDC2 (MAM domain containing 2)
- MCTP2 (multiple C2 and transmembrane domain containing 2)
- MFRP (membrane frizzled-related protein)
- MKI67 (marker of proliferation Ki-67)
- MMP24 (matrix metallopeptidase 24)
- MYO1F (myosin IF)
- NAALAD2 (N-acetylated alpha-linked acidic dipeptidase 2)
- NEB (nebulin)
- NEK2 (NIMA related kinase 2)
- NFASC (neurofascin)
- NHLH2 (nescient helix-loop-helix 2)
- OLFML2B (olfactomedin like 2B)
- OR10H1 (olfactory receptor family 10 subfamily H member 1)
- OR10H2 (olfactory receptor family 10 subfamily H member 2)
- OR10H5 (olfactory receptor family 10 subfamily H member 5)
- OR2M2 (olfactory receptor family 2 subfamily M member 2)
- OR2M3 (olfactory receptor family 2 subfamily M member 3)
- OR2M5 (olfactory receptor family 2 subfamily M member 5)
- OR2M7 (olfactory receptor family 2 subfamily M member 7)
- P4HA3 (prolyl 4-hydroxylase subunit alpha 3)
- PCDH20 (protocadherin 20)
- PLD1 (phospholipase D1)
- PLIN4 (perilipin 4)
- PLK1 (polo like kinase 1)
- PRKACB (protein kinase cAMP-activated catalytic subunit beta)
- PRSS23 (serine protease 23)
- PSTPIP1 (proline-serine-threonine phosphatase interacting protein 1)
- PTPN22 (protein tyrosine phosphatase non-receptor type 22)
- PTPN7 (protein tyrosine phosphatase non-receptor type 7)
- PTPRC (protein tyrosine phosphatase receptor type C)
- PTPRCAP (protein tyrosine phosphatase receptor type C associated protein)
- PTPRN2 (protein tyrosine phosphatase receptor type N2)
- RAB26 (RAB26, member RAS oncogene family)
- RAC2 (Rac family small GTPase 2)
- RASAL3 (RAS protein activator like 3)
- RCN3 (reticulocalbin 3)
- RDM1 (RAD52 motif containing 1)
- RIPPLY3 (ripply transcriptional repressor 3)
- SERPINE2 (serpin family E member 2)
- SGO1 (shugoshin 1)
- SH2D1B (SH2 domain containing 1B)
- SH2D2A (SH2 domain containing 2A)
- SHC3 (SHC adaptor protein 3)
- SHISAL1 (shisa like 1)
- SLC2A14 (solute carrier family 2 member 14)
- SLC2A3 (solute carrier family 2 member 3)
- SMN1 (survival of motor neuron 1, telomeric)
- SMN2 (survival of motor neuron 2, centromeric)
- SNAP91 (synaptosome associated protein 91)
- SOD3 (superoxide dismutase 3)
- SPRY4 (sprouty RTK signaling antagonist 4)
- ST3GAL5 (ST3 beta-galactoside alpha-2,3-sialyltransferase 5)
- STAT4 (signal transducer and activator of transcription 4)
- STMN1 (stathmin 1)
- TACC3 (transforming acidic coiled-coil containing protein 3)
- TBC1D10C (TBC1 domain family member 10C)
- TBC1D31 (TBC1 domain family member 31)
- TBX21 (T-box transcription factor 21)
- TG (thyroglobulin)
- TIMP3 (TIMP metallopeptidase inhibitor 3)
- TMC6 (transmembrane channel like 6)
- TMC8 (transmembrane channel like 8)
- TMEM229B (transmembrane protein 229B)
- TMOD2 (tropomodulin 2)
- TNFRSF18 (TNF receptor superfamily member 18)
- TOGARAM2 (TOG array regulator of axonemal microtubules 2)
- TOX2 (TOX high mobility group box family member 2)
- TROAP (trophinin associated protein)
- TSSK6 (testis specific serine kinase 6)
- TTLL7 (tubulin tyrosine ligase like 7)
- TTN (titin)
- UBE2C (ubiquitin conjugating enzyme E2 C)
- ULK4 (unc-51 like kinase 4)
- VWA3A (von Willebrand factor A domain containing 3A)
- WIPF1 (WAS/WASL interacting protein family member 1)
- WNT11 (Wnt family member 11)
- YTHDC1 (YTH N6-methyladenosine RNA binding protein C1)
- ZGRF1 (zinc finger GRF-type containing 1)

Gene set: PMC4909214-pone.0157696.s004.xlsx-Supplemental Table 2-Up-regulated Genes
Study: PMC4909214
